Organism: Homo sapiens
Source: Rat Genome Database disease ontology annotations
Evidence codes: EXP inferred from experiment; IAGP association of genotype and phenotype

Genes annotated directly (1):
- ARL13B (ARF like GTPase 13B): EXP from CTD; IAGP from ClinVar; IAGP from OMIM; 8 more

Disease: Joubert syndrome 8
A Joubert syndrome that has material basis in mutation in the ARL13B gene on chromosome 3q11.1-q11.2.
Identifier: DOID:0111003
Synonyms: ARL13B-RELATED CONDITION; JBTS8
Parent terms: is a Joubert syndrome; is a Hereditary Eye Diseases
